Organism: Homo sapiens
Source: Enrichr library GeDiPNet 2023
Set type: genes associated with a disease
Resource: http://gedipnet.bicnirrh.res.in/

Genes (239):
ABCC9 ACSL4 ACTA2 ACTB ADAMTS10 AFF4 AGGF1 AGTR1 ALG12 ALG8 AMER1 AMMECR1 ANK1 APC2 ARF1 ARFGEF2 ARID1A ARID1B ARL6IP6 ARVCF ARX ASCC1 ATP5F1D B3GLCT BAZ1B
BCOR BMPR1A BPTF BRAF BRCA1 BRCA2 BRIP1 C2CD3 CCDC22 CD96 CDC42 CEP120 CHD7 CHRM3 CLIP2 COL18A1 COMT CREBBP CRELD1 CTU2 DACT1 DHCR24 DHCR7 DNMT3A DPM1
DTNA DVL3 DYNC2LI1 ECE1 ELN EP300 ERCC4 ERMARD ESCO2 FANCA FANCB FANCC FANCD2 FANCE FANCF FANCG FANCI FANCL FANCM FBN1 FBN2 FGFR3 FLNA FOXC1 FOXC2
FOXE3 FOXF1 FREM2 FTO G6PC3 GABRD GATA4 GATA6 GJA1 GJA5 GJA8 GLI3 GP1BB GPC3 GPC4 GTF2I GTF2IRD1 HIRA HNRNPK HPGD HUWE1 HYDIN HYMAI IGBP1 INPP5E
JMJD1C KANSL1 KAT6A KAT6B KCNAB2 KCNE5 KCNH1 KCNJ8 KRAS KYNU LARS2 LIMK1 LMNA LOX MAD2L2 MAP1B MAP2K1 MAP3K7 MASP1 MAT2A MCTP2 MEGF8 MFAP5 MKKS MKS1
MRPS16 MYCN MYH11 MYH7 MYLK MYRF NCAPG2 NEDD4L NFIX NKX2-5 NONO NOTCH2 NOTCH3 NPHP3 NPPA NR2F2 NSD1 PACS1 PALB2 PCGF2 PCNT PEX1 PEX19 PEX26 PHGDH
PIGN PIGQ PIGT PLAGL1 POLR1A POLR1C POLR1D PORCN PPP1CB PRDM16 PRDM6 PRKG1 PSMD12 PTCH1 PTEN PTGIS PTPN11 PUF60 RAB23 RAC1 RAD51 RAD51C RARB RBP4 RERE
RFC2 RFWD3 RPL11 RPL5 RREB1 SALL1 SAMD9 SEC24C SEMA3E SETD2 SIK3 SIX6 SKI SKIC2 SKIC3 SLC25A24 SLX4 SMAD3 SMAD4 SNRPB SON SOX2 SPECC1L SSR4 STRA6
TALDO1 TBL2 TBX1 TBX2 TBX4 TBX5 TCOF1 TFAP2B TGFB2 TGFB3 TGFBR1 TGFBR2 THOC6 TKT TMEM258 TMEM94 TMTC3 TP63 TRAF1 TRAF7 TRIP11 TRIP4 TRRAP TSFM UBE2A
UBE2T UFD1 UMPS USP18 USP9X VPS33A WDPCP WDR35 WT1 XRCC2 YY1AP1 ZEB2 ZMPSTE24 ZNF148

Gene list: Patent Ductus Arteriosus
